brittle cornea syndrome 1
Rattus norvegicus, Rat Genome Database disease ontology annotations

An Ehlers-Danlos syndrome that is characterized by blue sclerae, corneal rupture after minor trauma, keratoconus or keratoglobus, hyperelasticity of the skin, and hypermobility of the joints and has material basis in homozygous mutation in the ZNF469 gene on chromosome 16q24.

Identifier: DOID:14775
Synonyms: BCS1; CORNEAL FRAGILITY KERATOGLOBUS, BLUE SCLERAE AND JOINT HYPERMOBILITY; Corneal fragility, keratoglobus, blue sclerae, joint hyperextensibility; dysgenesis mesodermalis corneae et sclerae; EDS6B; Ehlers-Danlos syndrome 6B
Parent terms: is a autosomal recessive disease; is a Brittle Cornea Syndrome
Evidence codes: ISO sequence orthology; ISS sequence or structural similarity

Genes annotated directly (2):
- Prdm5 (PR/SET domain 5): ISO from ClinVar PMID:28492532
- Zfp469 (zinc finger protein 469): ISO from OMIM; ISO from CTD PMID:18452888; ISO from ClinVar PMID:18452888; 2 more
